Disease: spermatogenic failure 88
Species: Rattus norvegicus
Database: Rat Genome Database disease ontology annotations
Description: A spermatogenic failure characterized by nonobstructive azoospermia due to prepachytene meiotic arrest of sperm that has material basis in homozygous or compound heterozygous mutation in the KASH5 gene on chromosome 19q13.33.
Identifier: DOID:0070587
Synonyms: SPGF88
Parent terms: is a autosomal recessive disease; is a spermatogenic failure
Evidence codes: ISO sequence orthology

Genes annotated directly (3):
- Kash5 (KASH domain containing 5): ISO from OMIM; ISO from ClinVar PMID:25741868
- Rad51ap2 (RAD51 associated protein 2): ISO from ClinVar PMID:25741868
- Top6bl (TOP6B like initiator of meiotic double strand breaks): ISO from ClinVar
